# RP11-1090M7.1

Organism: Homo sapiens
Source: miEAA, NPInter mature

microRNAs (3):
hsa-miR-323a-3p, hsa-miR-376c-3p, hsa-miR-1197
